Relations of Homo sapiens CHMP7 in curated interaction databases, through Pathway Commons

CHMP7 interacts with AKAP1 (BioGRID) [PMID 34079125]; ARF6 (BioGRID) [PMID 34079125]; ARHGAP17 (BioGRID) [PMID 26344197]; ATP2A1 (BioGRID) [PMID 34079125]; B3GAT1 (BioGRID) [PMID 34079125]; BCAP31 (BioGRID) [PMID 34079125]; C8orf33 (BioGRID) [PMID 35271311]; CANX (IntAct/BioGRID) [PMID 29568061]; CASP6 (IntAct) [PMID 32814053]; CAV1 (BioGRID) [PMID 34079125]; CCDC6 (BioGRID) [PMID 35384245]; CCK (IntAct) [PMID 32814053]; CHAT (IntAct) [PMID 32814053]; CHMP4A (IntAct) [PMID 16856878]; CHMP4B (IntAct) [PMID 16856878]; CHMP4C (IntAct) [PMID 16856878]; CKAP4 (BioGRID) [PMID 34079125]; CLEC4E (BioGRID) [PMID 34709727]; CREB3 (BioGRID) [PMID 21516116]; DDX39A (BioGRID) [PMID 32393512]; DERL1 (BioGRID) [PMID 34079125]; DMWD (IntAct) [PMID 32814053]; DNAJC1 (BioGRID) [PMID 33957083]; DNAJC25 (BioGRID) [PMID 33957083]; DNALI1 (IntAct) [PMID 32814053].
CHMP7 interacts with ELOVL5 (BioGRID) [PMID 34079125]; EMD (BioGRID) [PMID 34079125]; ERGIC1 (BioGRID) [PMID 34079125]; ERGIC2 (BioGRID) [PMID 34079125]; EXD2 (BioGRID) [PMID 32877691]; FGFR3 (IntAct) [PMID 32814053]; FIS1 (BioGRID) [PMID 32877691]; FKBP1A (IntAct) [PMID 32814053]; FKBP8 (BioGRID) [PMID 32877691]; GJD3 (BioGRID) [PMID 34079125]; GRIN2C (IntAct) [PMID 32814053]; GSN (IntAct) [PMID 32814053]; HRAS (IntAct) [PMID 30194290, 32814053]; HSD17B11 (BioGRID) [PMID 34079125]; HSD3B7 (BioGRID) [PMID 34079125]; HSPA1A (BioGRID) [PMID 32687490]; HSPA1B (BioGRID) [PMID 32687490]; HSPA2 (IntAct) [PMID 32814053]; HSPA7 (BioGRID) [PMID 32687490]; KLF11 (IntAct) [PMID 32814053]; KRAS (IntAct/BioGRID) [PMID 30194290]; LAMP2 (IntAct/BioGRID) [PMID 32814053, 34079125]; LAMP3 (BioGRID) [PMID 34079125]; LNPK (BioGRID) [PMID 34079125]; LRRC59 (BioGRID) [PMID 34079125].
CHMP7 interacts with MARCKS (BioGRID) [PMID 34079125]; MEX3B (BioGRID) [PMID 29395067]; MOV10 (BioGRID) [PMID 22658674]; MTCH1 (BioGRID) [PMID 32877691]; MTCH2 (BioGRID) [PMID 32877691]; NRAS (IntAct) [PMID 30194290]; NUP54 (BioGRID) [PMID 35271311]; NUP58 (IntAct) [PMID 32814053]; NXF1 (BioGRID) [PMID 22658674]; OCIAD1 (BioGRID) [PMID 32877691]; OGT (BioGRID) [PMID 32994395]; OTULINL (BioGRID) [PMID 31056421]; PAFAH1B3 (IntAct/BioGRID/HPRD) [PMID 16189514, 31515488]; PCM1 (BioGRID) [PMID 35384245]; PTPN1 (BioGRID) [PMID 32877691]; PXMP2 (BioGRID) [PMID 34079125]; RAB11A (BioGRID) [PMID 34079125]; RAB3B (BioGRID) [PMID 34079125]; RAB4A (BioGRID) [PMID 34079125]; RAB5A (BioGRID) [PMID 34079125]; RAB5C (BioGRID) [PMID 34079125]; RAB9A (BioGRID) [PMID 34079125]; RAN (IntAct) [PMID 32814053]; REEP5 (BioGRID) [PMID 34079125]; RET (IntAct/BioGRID) [PMID 35384245].
CHMP7 interacts with RHOT2 (BioGRID) [PMID 32877691]; RMDN3 (BioGRID) [PMID 32877691]; RPN1 (BioGRID) [PMID 34079125]; RPN2 (BioGRID) [PMID 34079125]; SEC61B (BioGRID) [PMID 34079125]; SEC62 (BioGRID) [PMID 34079125]; SLC25A46 (BioGRID) [PMID 32877691]; SPRED1 (IntAct) [PMID 32814053]; SSR1 (BioGRID) [PMID 34079125]; ST7 (BioGRID) [PMID 29395067]; STIM1 (BioGRID) [PMID 34079125]; STX4 (BioGRID) [PMID 34079125]; TCTN2 (IntAct/BioGRID) [PMID 26638075]; TMPO (BioGRID) [PMID 34079125]; TMPRSS4 (BioGRID) [PMID 34709727]; TMT1A (BioGRID) [PMID 34079125]; TRIM55 (IntAct/BioGRID) [PMID 31391242]; TRIM63 (BioGRID) [PMID 31391242]; TRIM67 (BioGRID) [PMID 36215168]; TUFM (BioGRID) [PMID 26344197]; UBQLN1 (IntAct) [PMID 32814053]; USP14 (BioGRID) [PMID 26344197]; USP8 (BioGRID) [PMID 17711858]; WDR12 (BioGRID) [PMID 26344197]; XPO1 (BioGRID) [PMID 26673895].
CHMP7 interacts with ZFPL1 (BioGRID) [PMID 34079125].
CHMP7 is in a complex with CHMP1A (IntAct) [PMID 14681455, 24034610, 24456136, 25150593, 26775243]; CHMP1B (IntAct) [PMID 14681455, 24034610, 24456136, 25150593, 26775243]; CHMP2A (IntAct) [PMID 14681455, 24034610, 24456136, 25150593, 26775243]; CHMP2B (IntAct) [PMID 14681455, 24034610, 24456136, 25150593, 26775243]; CHMP3 (IntAct) [PMID 14681455, 24034610, 24456136, 25150593, 26775243]; CHMP4A (IntAct) [PMID 14681455, 24034610, 24456136, 25150593, 26775243]; CHMP4B (IntAct) [PMID 14681455, 24034610, 24456136, 25150593, 26775243]; CHMP4C (IntAct) [PMID 14681455, 24034610, 24456136, 25150593, 26775243]; CHMP5 (IntAct) [PMID 14681455, 24034610, 24456136, 25150593, 26775243]; CHMP6 (IntAct) [PMID 14681455, 24034610, 24456136, 25150593, 26775243].